# fructose import across plasma membrane

Organism: Escherichia coli K-12
Source: Gene Ontology annotations
Aspect: biological process
Evidence codes: EXP inferred from experiment; IBA biological aspect of ancestor; IDA direct assay; NAS non-traceable author statement

The directed movement of fructose substance from outside of a cell, across the plasma membrane and into the cytosol.

Genes annotated directly (11):
- fruB (fructose-specific PTS multiphosphoryl transfer protein FruB): acts upstream of or within, IDA PMID:7006754 | involved in, IDA PMID:8626640; IBA
- fruA (fructose-specific PTS multiphosphoryl transfer protein FruA): acts upstream of or within, EXP PMID:3076173 | involved in, IDA PMID:8626640
- ptsA (putative PTS multiphosphoryl transfer protein PtsA): involved in, NAS PMID:7773398
- frvB (putative PTS enzyme IIBC component FrvB): involved in, NAS PMID:8019415
- manY (mannose-specific PTS enzyme IIC component): acts upstream of or within, EXP PMID:4153999; EXP PMID:4154035
- manZ (mannose-specific PTS enzyme IID component): acts upstream of or within, EXP PMID:4153999; EXP PMID:4154035
- frwB (putative PTS enzyme IIB component FrwB): involved in, NAS PMID:7773398
- frwC (putative PTS enzyme IIC component FrwC): involved in, NAS PMID:7773398
- manX (mannose-specific PTS enzyme IIAB component): acts upstream of or within, EXP PMID:4153999; EXP PMID:4154035
- frwD (putative PTS enzyme IIB component FrwD): involved in, NAS PMID:7773398
- frvA (putative PTS enzyme IIA component FrvA): involved in, NAS PMID:8019415

Complexes and other annotated entities (3):
- Fructose-specific enzyme II complex: involved in, IDA PMID:8626640
- Frw fuctose-like enzyme II complex: involved in, NAS PMID:7773398
- Frv fructose-like enzyme II complex: involved in, NAS PMID:8019415

Identifier: GO:1990539
Synonyms: fructose uptake
Parent terms: is a fructose transmembrane transport; is a hexose import across plasma membrane
